oxysterol binding
Xenopus tropicalis, Gene Ontology annotations

Binding to oxysterol, an oxidized form of cholesterol.

Identifier: GO:0008142
Parent terms: is a sterol binding
Aspect: molecular function
Evidence codes: IBA biological aspect of ancestor; IEA electronic annotation; ISS sequence or structural similarity

Genes annotated directly (5):
- rora (RAR related orphan receptor A): enables, IBA
- insig1 (insulin induced gene 1): enables, ISS
- insig2 (insulin induced gene 2): enables, ISS
- rorc (RAR related orphan receptor C): enables, IBA
- tmem97 (transmembrane protein 97): enables, ISS

Genes annotated directly: enables, IEA (6):
gpr141, gpr17, gpr183, gpr183.2, GPR205A, LOC100496628
